Organism: Bos taurus
Source: Gene Ontology annotations
Aspect: biological process
Evidence codes: IBA biological aspect of ancestor; IEA electronic annotation; ISS sequence or structural similarity

Genes annotated directly (5):
- LOXL2 (lysyl oxidase like 2): involved in, IEA; ISS
- PROK2 (prokineticin 2): involved in, ISS (occurs in capillary endothelial cell); IBA
- TEK (TEK receptor tyrosine kinase): involved in, ISS; IBA
- THAP1 (THAP domain containing 1): involved in, ISS
- XBP1 (X-box binding protein 1): involved in, ISS

Genes annotated directly: involved in, IEA (4):
BMPR2, CD34, ERN1, NOX5

Further genes annotated to more specific terms (4):
TGFBR1 ITGB1BP1 NRARP BMP4

GO term: endothelial cell proliferation
The multiplication or reproduction of endothelial cells, resulting in the expansion of a cell population. Endothelial cells are thin flattened cells which line the inside surfaces of body cavities, blood vessels, and lymph vessels, making up the endothelium.
Identifier: GO:0001935
Parent terms: is a epithelial cell proliferation
Child terms with annotated genes: blood vessel endothelial cell proliferation involved in sprouting angiogenesis (3); vascular endothelial cell proliferation (1)
